# REM sleep behavior disorder

Organism: Caenorhabditis elegans
Source: Alliance of Genome Resources disease annotations
Evidence codes: IEA electronic annotation

A sleep disorder that involves abnormal behavior including the acting out of violent or dramatic dreams during the sleep phase with rapid eye movement.

Associated genes (14):
- avr-14 (Ig-like domain-containing protein;Neurotransmitter-gated ion-channel ligand-binding domain-containing protein): implicated via orthology, IEA based on GLRA1 (Hsa)
- avr-15 (Ig-like domain-containing protein;Neurotransmitter-gated ion-channel transmembrane domain-containing protein): implicated via orthology, IEA based on GLRA1 (Hsa)
- glc-1 (Glutamate-gated chloride channel alpha): implicated via orthology, IEA based on GLRA1 (Hsa)
- glc-2 (Glutamate-gated chloride channel subunit beta): implicated via orthology, IEA based on GLRA1 (Hsa)
- glc-3 (Ig-like domain-containing protein): implicated via orthology, IEA based on GLRA1 (Hsa)
- glc-4 (Glutamate-gated ChLoride channel): implicated via orthology, IEA based on GLRA1 (Hsa)
- lgc-39 (Ligand-Gated ion Channel): implicated via orthology, IEA based on GLRA1 (Hsa)
- lgc-41 (Ligand-Gated ion Channel): implicated via orthology, IEA based on GLRA1 (Hsa)
- lgc-42 (Ligand-Gated ion Channel): implicated via orthology, IEA based on GLRA1 (Hsa)
- lgc-51 (Ligand-Gated ion Channel): implicated via orthology, IEA based on GLRA1 (Hsa)
- lgc-52 (Ligand-gated ion channel 50): implicated via orthology, IEA based on GLRA1 (Hsa)
- lgc-55 (Ligand-Gated ion Channel): implicated via orthology, IEA based on GLRA1 (Hsa)
- lgc-57 (Glycine receptor subunit beta-type 4): implicated via orthology, IEA based on GLRA1 (Hsa)
- lgc-58 (Ligand-Gated ion Channel): implicated via orthology, IEA based on GLRA1 (Hsa)

Identifier: DOID:9091
Synonyms: rapid eye movement sleep behavior disorder; Rapid eye movement sleep behaviour disorder; REM Behavior Disorder; REM behavior disorders; REM sleep behaviour disorder
Parent terms: is a REM Sleep Parasomnias
